# resistance to chemicals: increased (antifungal NPD6434)

Organism: Candida albicans SC5314
Source: Candida Genome Database phenotype annotations

Genes whose perturbation gives this phenotype (1):
- FAS1 (tetrafunctional fatty acid synthase subunit): gain of function, heterozygous diploid, large-scale survey PMID:37369212

Parent terms: is a resistance to chemicals: increased
